Organism: Homo sapiens
Source: DGIdb

Targets (11):
- ALDH1A1 (aldehyde dehydrogenase 1 family member A1): DTC
- ATAD5 (ATPase family AAA domain containing 5): DTC
- BAZ2B (bromodomain adjacent to zinc finger domain 2B): DTC
- CASP6 (caspase 6): DTC
- EHMT2 (euchromatic histone lysine methyltransferase 2): DTC
- GAPDH (glyceraldehyde-3-phosphate dehydrogenase): DTC
- KDM4A (lysine demethylase 4A): DTC
- L3MBTL1 (L3MBTL histone methyl-lysine binding protein 1): DTC
- MAPT (microtubule associated protein tau): DTC
- SENP8 (SUMO peptidase family member, NEDD8 specific): DTC
- TARDBP (TAR DNA binding protein): DTC

Compound: NSC-92207
